Organism: Homo sapiens
Source: Rat Genome Database disease ontology annotations
Evidence codes: IAGP association of genotype and phenotype

Genes annotated directly (1):
- ACOX1 (acyl-CoA oxidase 1): IAGP from ClinVar; IAGP from OMIM; IAGP from ClinVar PMID:16199547; 2 more

Disease: Mitchell syndrome
A peroxisomal disease characterized by progressive episodic demyelination, sensorimotor polyneuropathy, and hearing loss that has material basis in heterozygous mutation in the ACOX1 gene on chromosome 17q25.1.
Identifier: DOID:0070516
Synonyms: MITCH
Parent terms: is a autosomal dominant disease; is a demyelinating polyneuropathy; is a Hearing Loss; is a peroxisomal disease
